# PMC10556387__F2

Organism: Homo sapiens
Source: Harmonizome dataset PFOCR Pathway Figure Associations 2024
Set type: pathway
Association: protein-pathway associations extracted from figures in published literature
Measurement: association by literature curation

Neuroprotection targeting to signal transduction of apoptosis, necroptosis, and autophagy in ischemic stroke (Pathway Figure Optical Character Recognition, )

Genes (9):
- BAX (BCL2 associated X, apoptosis regulator)
- MLKL (mixed lineage kinase domain like pseudokinase)
- RIPK3 (receptor interacting serine/threonine kinase 3)
- BID (BH3 interacting domain death agonist)
- TRPM7 (transient receptor potential cation channel subfamily M member 7)
- FADD (Fas associated via death domain)
- RIPK1 (receptor interacting serine/threonine kinase 1)
- PDK1 (pyruvate dehydrogenase kinase 1)
- ATG14 (autophagy related 14)

Study: PMC10556387
Link: https://pfocr.wikipathways.org/figures/PMC10556387__F2.html
